# anal sphincter muscle

Organism: Caenorhabditis elegans
Source: Alliance of Genome Resources curated wild-type expression

a saddle-shaped muscle cell that encircles the intestinal-rectal valve

Genes expressed here (135):
- phaf-1 (PHAF1 protein T01G9.2): (adult Ce, in situ reporter) PMID:38869949
- mec-6 (Mechanosensory abnormality protein 6): (Nematoda Life Stage, in situ reporter) PMID:12478294
- syx-6 (Putative syntaxin 6): (Nematoda Life Stage, in situ reporter) PMID:15338614
- itr-1 (Inositol 1,4,5-trisphosphate receptor itr-1): (Nematoda Life Stage, immunohistochemistry) PMID:10610772; (Nematoda Life Stage, in situ reporter) PMID:10610772
- mps-4 (MinK-related peptide, potassium channel accessory subunit protein 4): (Nematoda Life Stage, in situ reporter) PMID:15799965
- unc-68 (Ryanodine receptor): (Nematoda Life Stage, in situ reporter) PMID:9730981
- unc-49 (Gamma-aminobutyric acid receptor subunit beta;Neur_chan_memb domain-containing protein;Neurotransmitter-gated ion-channel ligand-binding domain-containing protein;Neurotransmitter-gated ion-channel transmembrane domain-containing protein;uncharacterized protein): (Nematoda Life Stage, in situ reporter) PMID:10377345
- ctn-1 (Alpha-catulin): (Nematoda Life Stage, in situ reporter) PMID:20865173
- frpr-18 (FMRFamide peptide receptor frpr-18): (Nematoda Life Stage, in situ reporter) PMID:27585848
- pat-6 (Paralyzed arrest at two-fold protein 6): (Nematoda Life Stage, immunohistochemistry) PMID:12781130
- unc-54 (Myosin-4): (Nematoda Life Stage, immunohistochemistry) PMID:11997343
- erm-1 (Moesin/ezrin/radixin homolog 1): (Nematoda Life Stage, in situ reporter) PMID:15338614
- gcc-1 (GRIP domain-containing protein): (Nematoda Life Stage, in situ reporter) PMID:15338614
- arg-1 (Delta-like protein): (Nematoda Life Stage, in situ reporter) PMID:17369030; (Nematoda Life Stage, in situ reporter) PMID:19564624
- tni-3 (Troponin I 3): (Nematoda Life Stage, in situ reporter) PMID:15743415
- W01A11.1 (Epoxide hydrolase;Microsomal epoxide hydrolase): (Nematoda Life Stage, in situ reporter) PMID:15338614
- zyx-1 (Zyxin): (Nematoda Life Stage, in situ reporter) PMID:15338614
- gsp-1 (Serine/threonine-protein phosphatase PP1-alpha): (Nematoda Life Stage, in situ reporter) PMID:15338614
- dhhc-10 (Palmitoyltransferase): (Nematoda Life Stage, in situ reporter) PMID:17244357
- lev-11 (Levamisole resistant protein 11;Tropomyosin;Tropomyosin isoforms a/b/d/f;Tropomyosin isoforms c/e): (Nematoda Life Stage, in situ reporter) PMID:7666414
- nhr-208 (Nuclear Hormone Receptor family): (Nematoda Life Stage, in situ reporter) PMID:20460175
- unc-53 (Adapter protein unc-53;Calponin-homology (CH) domain-containing protein): (Nematoda Life Stage, immunohistochemistry) PMID:19168673; (Nematoda Life Stage, in situ reporter) PMID:12091307
- C34F6.10 (Fibronectin type-III domain-containing protein): (L1 larva Ce, in situ reporter) PMID:20226563
- jph-1 (Junctophilin-1): (Nematoda Life Stage, in situ reporter) PMID:33871019
- ptb-1 (RRM domain-containing protein): (Nematoda Life Stage, in situ reporter) PMID:15338614
- zig-6 (Zwei Ig domain protein zig-6): (Nematoda Life Stage, in situ reporter) PMID:17848203
- lim-9 (LIM domain protein;LIM zinc-binding domain-containing protein;Protein espinas): (Nematoda Life Stage, in situ reporter) PMID:17761533
- zfh-2 (Zinc Finger and Homeobox;Zinc finger homeobox protein 4;Zinc finger protein): (Nematoda Life Stage, in situ reporter) PMID:17244357
- kin-18 (Serine/threonine-protein kinase SULU): (Nematoda Life Stage, in situ reporter) PMID:11733138
- madd-3 (Protein kinase domain-containing protein;putative dual specificity protein kinase madd-3): (Nematoda Life Stage, in situ reporter) PMID:17848203
- nhr-207 (Nuclear receptor): (Nematoda Life Stage, in situ reporter) PMID:20460175
- nhr-154 (Nuclear hormone receptor family member nhr-154): (Nematoda Life Stage, in situ reporter) PMID:20460175
- egl-36 (Potassium voltage-gated channel protein egl-36): (Nematoda Life Stage, in situ reporter) PMID:9247272
- ttyh-1 (Protein tweety homolog 1): (Nematoda Life Stage, in situ reporter) PMID:15338614
- lgc-35 (Gamma-aminobutyric acid receptor subunit beta): (Nematoda Life Stage, in situ reporter) PMID:25673867
- F41E7.6 (Choline/carnitine acyltransferase domain-containing protein): (Nematoda Life Stage, in situ reporter) PMID:11928496
- mps-2 (MiRP K channel accessory Subunit): (Nematoda Life Stage, in situ reporter) PMID:15799965
- ver-3 (Tyrosine-protein kinase receptor ver-3): (Nematoda Life Stage, in situ reporter) PMID:12161275
- unc-87 (Protein unc-87): (Nematoda Life Stage, immunohistochemistry) PMID:7929573
- cog-1 (Homeobox domain-containing protein): (Nematoda Life Stage, in situ reporter) PMID:12482710
- etr-1 (RRM domain-containing protein): (Nematoda Life Stage, in situ reporter) PMID:21611156; (Nematoda Life Stage, in situ reporter) PMID:10556089
- pcs-1 (Glutathione gamma-glutamylcysteinyltransferase): (Nematoda Life Stage, in situ reporter) PMID:11997343
- gon-1 (A disintegrin and metalloproteinase with thrombospondin motifs gon-1;Peptidase M12B domain-containing protein): (Nematoda Life Stage, in situ reporter) PMID:15338614
- rep-1 (Rab proteins geranylgeranyltransferase component A 1): (Nematoda Life Stage, in situ reporter) PMID:19090809
- sgcb-1 (Beta-sarcoglycan): (Nematoda Life Stage, in situ reporter) PMID:17848203; (Nematoda Life Stage, in situ reporter) PMID:16480708
- pcm-1 (Protein-L-isoaspartate O-methyltransferase): (Nematoda Life Stage, in situ reporter) PMID:18977240
- unc-15 (Paramyosin): (Nematoda Life Stage, immunohistochemistry) PMID:3320053
- glod-4 (Glyoxalase 1): (Nematoda Life Stage, in situ reporter) PMID:15338614
- dpy-22 (Mediator of RNA polymerase II transcription subunit 12): (Nematoda Life Stage, in situ reporter) PMID:11997343
- unc-32 (V-type proton ATPase 116 kDa subunit a 1): (Nematoda Life Stage, in situ reporter) PMID:7581455
- gon-14 (HAT C-terminal dimerization domain-containing protein): (Nematoda Life Stage, in situ reporter) PMID:15133127
- T04A6.1 (Leptin receptor gene-related protein): (Nematoda Life Stage, in situ reporter) PMID:17848203
- D2045.9 (Glycosyltransferase 25 family member): (Nematoda Life Stage, in situ reporter) PMID:15338614
- hsp-16.41 (Heat shock protein Hsp-16.41): (Nematoda Life Stage, in situ reporter) PMID:1550963
- unc-63 (Acetylcholine receptor subunit alpha-type unc-63): (Nematoda Life Stage, in situ reporter) PMID:21423722
- hmbx-1 (Homeobox-containing protein 1): (Nematoda Life Stage, in situ reporter) PMID:17244357
- snf-11 (Transporter): (Nematoda Life Stage, in situ reporter) PMID:16641366; (Nematoda Life Stage, immunohistochemistry) PMID:16641366
- unc-112 (Protein unc-112): (Nematoda Life Stage, in situ reporter) PMID:10893272
- cle-1 (Collagen alpha-1(XVIII) chain;Endostatin domain-containing protein;Fibronectin type-III domain-containing protein): (Nematoda Life Stage, in situ reporter) PMID:11257122
- uig-1 (PH domain-containing protein;Protein vav): (Nematoda Life Stage, in situ reporter) PMID:16055082
- gly-18 (GLYcosylation related): (Nematoda Life Stage, in situ reporter) PMID:11744632
- unc-52 (Basement membrane proteoglycan;Basement membrane-specific heparan sulfate proteoglycan core protein;Ig-like domain-containing protein): (Nematoda Life Stage, immunohistochemistry) PMID:10512861
- cri-2 (Putative metalloproteinase inhibitor tag-225): (Nematoda Life Stage, in situ reporter) PMID:17848203
- num-1 (Numb-related protein 1;PID domain-containing protein): (Nematoda Life Stage, in situ reporter) PMID:11134024
- C29F5.1 (START domain-containing protein): (Nematoda Life Stage, in situ reporter) PMID:19543383
- rer-1 (Protein RER1 homolog): (Nematoda Life Stage, in situ reporter) PMID:15338614
- hsp-16.2 (Heat shock protein hsp-16.2;SHSP domain-containing protein): (Nematoda Life Stage, in situ reporter) PMID:1550963
- dsc-1 (Homeobox protein dsc-1): (Nematoda Life Stage, in situ reporter) PMID:16236771
- gly-19 (C-type lectin domain-containing protein): (Nematoda Life Stage, in situ reporter) PMID:11744632
- snf-6 (Sodium-dependent acetylcholine transporter): (Nematoda Life Stage, in situ reporter) PMID:15318222
- nhx-8 (Sodium/hydrogen exchanger): (Nematoda Life Stage, in situ reporter) PMID:15338614
- cah-4 (Alpha-carbonic anhydrase domain-containing protein): (Nematoda Life Stage, in situ reporter) PMID:19648295
- pha-4 (Defective pharyngeal development protein 4): (Nematoda Life Stage, in situ reporter) PMID:18587405
- unc-45 (UNC-45/Cro1/She4 central domain-containing protein): (Nematoda Life Stage, in situ reporter) PMID:10098931; (Nematoda Life Stage, in situ reporter) PMID:10648570
- ZK795.3 (Brix domain-containing protein ZK795.3): (Nematoda Life Stage, in situ reporter) PMID:15877817
- F33H2.3 (Acidic leucine-rich nuclear phosphoprotein 32-related protein 1): (Nematoda Life Stage, in situ reporter) PMID:15338614
- islo-1 (Interactor with SLO-1): (Nematoda Life Stage, in situ reporter) PMID:20019812
- myo-3 (Myosin-3): (Nematoda Life Stage, immunohistochemistry) PMID:3320053
- pbrm-1 (Bromo domain-containing protein;HMG box domain-containing protein): (Nematoda Life Stage, in situ reporter) PMID:15338614
- unc-71 (Disintegrin and metalloproteinase domain-containing protein unc-71): (Nematoda Life Stage, in situ reporter) PMID:12783787
- rpl-17 (Large ribosomal subunit protein uL22): (Nematoda Life Stage, in situ reporter) PMID:15338614
- slt-1 (Slit homolog 1 protein): (Nematoda Life Stage, in situ reporter) PMID:11604136
- acs-20 (long-chain-fatty-acid--CoA ligase): (Nematoda Life Stage, in situ reporter) PMID:20111596
- unc-95 (LIM domain-containing protein unc-95): (Nematoda Life Stage, in situ reporter) PMID:15210732
- acr-8 (AcetylCholine Receptor): (Nematoda Life Stage, in situ reporter) PMID:15917232
- lim-8 (PDZ domain-containing protein): (Nematoda Life Stage, in situ reporter) PMID:17761533
- pept-2 (Peptide transporter family 2): (Nematoda Life Stage, in situ reporter) PMID:12939266
- srp-2 (Serpin domain-containing protein): (Nematoda Life Stage, in situ reporter) PMID:14739286
- T12D8.9 (Protein PFC0760c-like): (Nematoda Life Stage, in situ reporter) PMID:17848203
- tps-1 (Alpha,alpha-trehalose-phosphate synthase): (Nematoda Life Stage, in situ reporter) PMID:15338614
- ikke-1 (Inhibitor of nuclear factor kappa-B kinase epsilon subunit homolog 1): (Nematoda Life Stage, in situ reporter) PMID:7581455
- unc-27 (Troponin I 2): (Nematoda Life Stage, in situ reporter) PMID:16624900; (Nematoda Life Stage, in situ reporter) PMID:15743415; 1 more
- gsp-4 (Serine/threonine-protein phosphatase PP1-delta): (Nematoda Life Stage, in situ reporter) PMID:12670516
- mig-6 (Papilin): (Nematoda Life Stage, in situ reporter) PMID:20805556
- cpn-3 (Calponin-homology (CH) domain-containing protein): (Nematoda Life Stage, in situ reporter) PMID:17848203; (Nematoda Life Stage, in situ reporter) PMID:21611156
- mua-3 (Transmembrane cell adhesion receptor mua-3): (Nematoda Life Stage, immunohistochemistry) PMID:11470828
- hsp-16.1 (Heat shock protein Hsp-16.1/Hsp-16.11): (Nematoda Life Stage, in situ reporter) PMID:1550963
- blmp-1 (B lymphocyte-induced maturation protein 1 homolog): (Nematoda Life Stage, in situ reporter) PMID:17244357
- sph-1 (MARVEL domain-containing protein): (Nematoda Life Stage, in situ reporter) PMID:16698939
- mlck-1 (Protein kinase domain-containing protein): (Nematoda Life Stage, in situ reporter) PMID:30088798
- ergi-2 (Endoplasmic reticulum-Golgi intermediate compartment protein 2): (Nematoda Life Stage, in situ reporter) PMID:16480708
- aex-2 (G-protein coupled receptor aex-2): (Nematoda Life Stage, in situ reporter) PMID:18852466
- hlh-2 (Helix-loop-helix protein hlh-2): (Nematoda Life Stage, immunohistochemistry) PMID:9187144
- gpa-2 (Guanine nucleotide-binding protein alpha-2 subunit): (Nematoda Life Stage, in situ reporter) PMID:9055081
- mrp-5 (Multidrug resistance-associated protein 5): (Nematoda Life Stage, in situ reporter) PMID:11997343
- smp-1 (Sema domain-containing protein;Semaphorin-1A): (Nematoda Life Stage, in situ reporter) PMID:11959817
- ceh-18 (Homeobox protein ceh-18;POU domain protein): (Nematoda Life Stage, in situ reporter) PMID:17244357
- unc-50 (Protein unc-50): (Nematoda Life Stage, in situ reporter) PMID:17853888
- hlh-8 (Twist-related protein): (Nematoda Life Stage, in situ reporter) PMID:9716413; (Nematoda Life Stage, immunohistochemistry) PMID:9716413
- dig-1 (Mesocentin): (Nematoda Life Stage, in situ reporter) PMID:16887823
- ace-1 (Acetylcholinesterase 1): (Nematoda Life Stage, in situ reporter) PMID:10438595
- ZC328.3 (VASt domain-containing protein): (Nematoda Life Stage, in situ reporter) PMID:15338614
- pat-3 (Integrin beta pat-3): (Nematoda Life Stage, immunohistochemistry) PMID:7744961
- sca-1 (Calcium-transporting ATPase): (Nematoda Life Stage, in situ reporter) PMID:11559701
- asm-1 (Sphingomyelin phosphodiesterase 1): (Nematoda Life Stage, in situ reporter) PMID:15338614
- nhr-206 (Nuclear receptor): (Nematoda Life Stage, in situ reporter) PMID:20460175
- daf-14 (Smad-related protein daf-14): (Nematoda Life Stage, in situ reporter) PMID:10625546
- R09A8.5 (Protein TEX261): (Nematoda Life Stage, in situ reporter) PMID:11997343
- stn-2 (PDZ domain-containing protein): (Nematoda Life Stage, in situ reporter) PMID:18791240
- R12E2.7 (uncharacterized protein): (Nematoda Life Stage, in situ reporter) PMID:11997343
- unc-89 (Muscle M-line assembly protein unc-89): (Nematoda Life Stage, in situ reporter) PMID:15313609
- cca-1 (Voltage-dependent T-type calcium channel subunit alpha): (Nematoda Life Stage, in situ reporter) PMID:15914662
- rbm-26 (C3H1-type domain-containing protein;RRM domain-containing protein): (Nematoda Life Stage, in situ reporter) PMID:15338614
- unc-97 (LIM domain-containing protein unc-97): (Nematoda Life Stage, in situ reporter) PMID:9885243
- ari-1.1 (E3 ubiquitin-protein ligase ari-1.1): (Nematoda Life Stage, in situ reporter) PMID:16457801
- rib-1 (Exostosin-1 homolog): (adult Ce, in situ reporter) PMID:28068429
- ced-4 (Cell death protein 4): (Nematoda Life Stage, in situ reporter) PMID:15338614
- hsp-16.48 (Heat shock protein Hsp-16.48/Hsp-16.49): (Nematoda Life Stage, in situ reporter) PMID:1550963
- rpl-12 (Large ribosomal subunit protein uL11): (Nematoda Life Stage, in situ reporter) PMID:15338614
- pkc-3 (Protein kinase C-like 3): (Nematoda Life Stage, immunohistochemistry) PMID:9422779
- sgca-1 (CADG domain-containing protein;Dystroglycan-type cadherin-like domain-containing protein): (Nematoda Life Stage, in situ reporter) PMID:17848203
- clh-3 (Chloride channel protein;Chloride channel protein clh-3): (Nematoda Life Stage, in situ reporter) PMID:11078724
- dhs-5 (putative oxidoreductase dhs-5): (Nematoda Life Stage, in situ reporter) PMID:16480708
- pat-4 (Integrin-linked protein kinase homolog pat-4): (Nematoda Life Stage, in situ reporter) PMID:12015115
- unc-38 (Acetylcholine receptor subunit alpha-type unc-38): (Nematoda Life Stage, in situ reporter) PMID:21423722

Identifier: WBbt:0005798
Parent terms: is a smooth muscle; is a enteric muscle
